microRNA set: Mrgpre
Species: Mus musculus
Database: miEAA, miRTarBase mature

microRNAs (14):
- mmu-miR-466p-5p
- mmu-miR-466l-5p
- mmu-miR-3102-5p
- mmu-miR-3101-5p
- mmu-miR-466a-5p
- mmu-miR-511-3p
- mmu-miR-466k
- mmu-miR-1187
- mmu-miR-466e-5p
- mmu-miR-698-3p
- mmu-miR-466d-5p
- mmu-miR-466i-5p
- mmu-miR-1188-5p
- mmu-miR-1198-5p
